dilated cardiomyopathy 1KK
Danio rerio, Alliance of Genome Resources disease annotations

A dilated cardiomyopathy that has material basis in mutation in the MYPN gene on chromosome 10q21.

Identifier: DOID:0110445
Synonyms: CMD1KK
Parent terms: is a autosomal dominant disease; is a dilated cardiomyopathy
Evidence codes: IEA electronic annotation

Associated genes (1):
- mypn (myopalladin): implicated via orthology, IEA based on MYPN (Hsa)
